# histone binding

Organism: Saccharomyces cerevisiae S288C
Source: Gene Ontology annotations
Aspect: molecular function
Evidence codes: IBA biological aspect of ancestor; IDA direct assay; IEA electronic annotation; IMP mutant phenotype; IPI physical interaction

Binding to a histone, any of a group of water-soluble proteins found in association with the DNA of eukaryotic or archaeal chromosomes. They are involved in the condensation and coiling of chromosomes during cell division and have also been implicated in gene regulation and DNA replication. They may be chemically modified (methylated, acetlyated and others) to regulate gene transcription.

Genes annotated directly (25):
- ARP4 (Arp4p): enables, IDA PMID:10911987
- ASF1 (nucleosome assembly factor ASF1): enables, IMP PMID:15840725; IDA PMID:31194870; IEA; IBA
- BDF2 (Bdf2p): enables, IDA PMID:12620224
- CAC2 (Cac2p): contributes to, IDA PMID:16503640
- CDC28 (cyclin-dependent serine/threonine-protein kinase CDC28): enables, IDA PMID:20855529
- CHZ1 (Chz1p): enables, IPI with HTB2 PMID:17289584; IPI with HTB2 (part of chromatin remodeling; occurs in nucleus) PMID:17289584; IPI with HTB1 PMID:17289584; IPI with HTB1 (part of chromatin remodeling; occurs in nucleus) PMID:17289584; 2 more
- CKS1 (cyclin-dependent protein kinase regulatory subunit CKS1): enables, IDA PMID:20855529
- HAT2 (Hat2p): enables, IDA PMID:8858151; IBA
- HIF1 (Hif1p): enables, IDA PMID:15099519; IDA PMID:27618665
- MSI1 (Msi1p): contributes to, IDA PMID:16503640
- NAP1 (histone chaperone NAP1): enables, IDA PMID:17289584; IDA PMID:21348863; IBA
- POB3 (FACT complex subunit POB3): contributes to, IDA PMID:18089575
- RAD9 (chromatin-binding protein RAD9): enables, IDA PMID:17721446
- RAP1 (DNA-binding transcription factor RAP1): enables, IDA PMID:31742863
- RLF2 (Rlf2p): contributes to, IDA PMID:16503640
- RTT106 (Rtt106p): enables, IDA PMID:16157874; IPI with HHF1 (has input HHF1) PMID:16157874; IPI with HHT1 (has input HHT1) PMID:16157874; IPI with HHF2 (has input HHF2) PMID:16157874; 5 more
- SPT16 (chromatin-remodeling protein SPT16): contributes to, IDA PMID:18089575
- SPT2 (Spt2p): enables, IDA PMID:26109053
- SPT5 (transcription elongation factor SPT5): enables, IDA (part of chromatin remodeling; occurs in chromatin; has input HHF1; has input HHT1) PMID:35102600
- SPT6 (chromatin-remodeling histone chaperone SPT6): enables, IDA PMID:8633238; IBA
- SWI3 (Swi3p): enables, IPI with HTB2 (has input HTB2) PMID:17496903; IPI with HTA2 (has input HTA2) PMID:17496903; IPI with HTB1 (has input HTB1) PMID:17496903; IPI with HTA1 (has input HTA1) PMID:17496903; 1 more
- TUP1 (chromatin-silencing transcriptional regulator TUP1): enables, IDA PMID:8675011
- VPS72 (Vps72p): enables, IPI with HTZ1 (has input HTZ1) PMID:16299513
- VPS75 (Vps75p): enables, IDA PMID:17344218; IPI with HHF1 (has input HHF1) PMID:17344218; IPI with HHT1 (has input HHT1) PMID:17344218; IPI with HHF2 (has input HHF2) PMID:17344218; 2 more
- YTA7 (chromatin segregase YTA7): enables, IDA PMID:16079223; IDA PMID:19581291; IMP PMID:19581291; IBA

Genes annotated directly: enables, IBA (11):
- CHD1 (chromatin-remodeling ATPase CHD1)
- INO80 (chromatin-remodeling ATPase INO80)
- RSC8 (Rsc8p)
- SAS5 (Sas5p)
- SWR1 (chromatin-remodeling protein SWR1)
- TAF14 (TATA-binding protein-associated factor TAF14)
- UME1 (Ume1p)
- WTM1 (transcriptional modulator)
- WTM2 (transcriptional modulator)
- YAF9 (YEATS domain-containing protein YAF9)
- YCS4 (condensin subunit YCS4)

Genes annotated directly: enables, IEA (5):
HAT1, DOT1, SNF2, STH1, SCM3

Complexes and other annotated entities (3):
- SLIK (SAGA-like) complex: enables, IDA PMID:15647753
- SAGA complex: enables, IDA PMID:15506919
- Chromatin assembly factor 1 complex: enables, IDA PMID:30239791

Identifier: GO:0042393
Parent terms: is a protein binding
